Organism: Mus musculus
Source: miEAA, NPInter mature

microRNAs (19):
mmu-miR-329-3p mmu-miR-449b mmu-miR-6369 mmu-miR-7003-5p mmu-miR-6410 mmu-miR-6921-5p mmu-miR-34c-5p mmu-miR-296-5p mmu-miR-449c-5p mmu-miR-28a-5p mmu-miR-708-5p mmu-miR-6361 mmu-miR-449a-5p mmu-miR-1224-5p mmu-miR-24-3p mmu-miR-5124b mmu-miR-423-3p mmu-miR-34b-5p mmu-miR-6413

microRNA set: NONMMUG018088
